# Kartagener syndrome

Organism: Mus musculus
Source: Alliance of Genome Resources disease annotations
Evidence codes: IEA electronic annotation; TAS traceable author statement

A primary ciliary dyskinesia that is characterized by sinusitis, bronchiectasis and situs inversus with dextrocardia resulting from dysfunction of the cilia during embryologic development.

Associated genes (19):
- b2b1519Clo: implicated, TAS (b2b1519Clo)
- Dnaaf3 (dynein, axonemal assembly factor 3): implicated, TAS (Dnaaf3<b2b1739Clo>)
- Foxj1 (forkhead box J1): implicated, TAS (Foxj1<tm1Bph>) PMID:9739041; TAS (Foxj1<tm1Slb>) PMID:10873152
- Dnah5 (dynein, axonemal, heavy chain 5): implicated, TAS (Dnah5<b2b601Clo>); TAS (Dnah5<b2b1134Clo>); TAS (Dnah5<b2b1537Clo>); 9 more | implicated via orthology, IEA based on DNAH5 (Hsa)
- b2b2350Clo: implicated, TAS (b2b2350Clo)
- Mbl2 (mannose-binding lectin (protein C) 2): implicated via orthology, IEA based on MBL2 (Hsa)
- Ciroz (ciliated left-right organizer protein containing ZP-N domains): implicated, TAS (Ciroz<b2b1167Clo>)
- Drc1 (dynein regulatory complex subunit 1): implicated, TAS (Drc1<b2b2237Clo>); TAS (Drc1<b2b1654Clo>)
- Dnai2 (dynein axonemal intermediate chain 2): implicated, TAS (Dnai2<b2b3405Clo>)
- b2b1700Clo: implicated, TAS (b2b1700Clo)
- Slit2 (slit guidance ligand 2): implicated, TAS (Slit2<b2b1200.1Clo>)
- b2b1200Clo: implicated, TAS (b2b1200Clo)
- Dnai1 (dynein axonemal intermediate chain 1): implicated, TAS (Dnai1<b2b1526Clo>) | implicated via orthology, IEA based on DNAI1 (Hsa)
- Daw1 (dynein assembly factor with WDR repeat domains 1): implicated, TAS (Daw1<b2b1584Clo>); TAS (Daw1<b2b1116Clo>)
- Dnah11 (dynein, axonemal, heavy chain 11): implicated, TAS (Dnah11<b2b2349Clo>); TAS (Dnah11<b2b1727Clo>) | implicated via orthology, IEA based on DNAH11 (Hsa)
- Odad2 (outer dynein arm docking complex subunit 2): implicated, TAS (Odad2<b2b643Clo>)
- Ap1b1 (adaptor protein complex AP-1, beta 1 subunit): implicated, TAS (Ap1b1<b2b1660Clo>)
- Ccdc39 (coiled-coil domain containing 39): implicated, TAS (Ccdc39<b2b1735Clo>); TAS (Ccdc39<b2b1304Clo>)
- Odad3 (outer dynein arm docking complex subunit 3): implicated, TAS (Odad3<b2b1885Clo>)

Identifier: DOID:0050144
Synonyms: dextrocardia, bronchiectasis, and sinusitis; immotile cilia syndrome, Kartagener type; Kartagener's syndrome; Kartagener's Triad; Kartageners syndrome; Kartageners triad
Parent terms: is a Respiratory System Abnormalities; is a primary ciliary dyskinesia; is a bronchiectasis; is a dextrocardia
